GO term: ciliary base
Species: Macaca mulatta
Database: Gene Ontology annotations
Description: Area of the cilium (also called flagellum) where the basal body and the axoneme are anchored to the plasma membrane. The ciliary base encompasses the distal part of the basal body, transition fibers and transition zone and is structurally and functionally very distinct from the rest of the cilium. In this area proteins are sorted and filtered before entering the cilium, and many ciliary proteins localize specifically to this area.
Identifier: GO:0097546
Synonyms: cilial base; cilium base; flagellar base; flagellum base
Parent terms: is a cellular anatomical structure; part of cilium
Aspect: cellular component
Evidence codes: IBA biological aspect of ancestor; IEA electronic annotation

Genes annotated directly (3):
- DYNC2I1 (dynein 2 intermediate chain 1): colocalizes with, IBA; IEA
- DYNLT2B (dynein light chain Tctex-type 2B): colocalizes with, IEA
- SPACA9 (sperm acrosome associated 9): is active in, IEA; IBA

Genes annotated directly: is active in, IBA | located in, IEA (6):
CEP126 CFAP36 CFAP418 IFT20 NPHP3 NPHP4

Genes annotated directly: is active in, IBA (5):
- CFAP144 (cilia and flagella associated protein 144)
- DNALI1 (dynein axonemal light intermediate chain 1)
- IFT56 (intraflagellar transport 56)
- IFT88 (intraflagellar transport 88)
- NPHP1 (nephrocystin 1)

Genes annotated directly: located in, IEA (22):
CIBAR1, DISC1, DZIP1, ENKD1, GLI1, GLI2, GLI3, IFT38, IFT52, IFT54, IFT57, MOK, NEK8, ODAD2, PRKACA, PRKACB, PRKAR1A, PRKAR1B, PRKAR2A, PRKAR2B, TTBK2, USH1G

Genes annotated directly: is active in, IEA (7):
- KATNIP (katanin interacting protein)
- C14H11orf97 (chromosome 14 C11orf97 homolog)
- MLF1 (myeloid leukemia factor 1)
- KCNJ10 (potassium inwardly rectifying channel subfamily J member 10)
- FANK1 (fibronectin type III and ankyrin repeat domains 1)
- KCNQ1 (potassium voltage-gated channel subfamily Q member 1)
- CPLANE2 (ciliogenesis and planar polarity effector complex subunit 2)
